# disopyramide

Organism: Homo sapiens
Source: DSigDB
Evidence: PubChem bioassay activity

Targets (2):
- ABCB1 (ATP binding cassette subfamily B member 1)
- KCNH2 (potassium voltage-gated channel subfamily H member 2): Potency 5.0119 uM
